Set: OIP5
Species: Homo sapiens
Database: Enrichr library BioPlex 2017
Set type: proteins that physically interact with the named protein or belong to its complex
Resource: http://bioplex.hms.harvard.edu/

Genes (18):
CAV3, TACC3, CUEDC1, MED29, CEP170, MIS18BP1, STX1A, TRAF7, RNF40, CYTH3, NOS1AP, GTF2E2, BBLN, NCAPH2, UBE2T, PDZRN3, CENPA, MIS18A
